# GO0048706 embryonic skeletal system development

Organism: Rattus norvegicus
Source: miEAA, miRWalk GO mature

microRNAs (2):
- rno-miR-133a-3p
- rno-miR-29b-3p
